HPO Gene-Disease Associations
Organism: Homo sapiens
Source: Harmonizome
Phenotype-causing gene mutations of human phenotypes from disease knowledgebases

KCNJ10 (renal sodium wasting; An abnormally increased sodium concentration in the urine in the presence of hyponatremia. (Human Phenotype Ontology, HP_0012606))
AGPAT2, BSCL2 (insulin-resistant diabetes mellitus at puberty)
TSFM (concentric hypertrophic cardiomyopathy; Hypertrophic cardiomyopathy with an symmetrical and concentric pattern of hypertrophy. (Human Phenotype Ontology, HP_0005157))
WAS (large vessel vasculitis; A type of vasculitis (inflammation of blood vessel walls) affecting large arteries such as the aorta and branches of the aorta. (Human Phenotype Ontology, HP_0005310))
RAB23 (pseudoepiphyses of the proximal phalanges of the hand)
NLRP12 (elevated c-reactive protein level; An abnormal elevation of the C-reactive protein level in serum. (Human Phenotype Ontology, HP_0011227))
HRAS, MRPS16, MRPS22, PEX1 (redundant neck skin; Excess skin around the neck, often lying in horizontal folds. (Human Phenotype Ontology, HP_0005989))
CEP290, FAM20A, HBB (impaired renal concentrating ability; A defect in the ability to concentrate the urine. (Human Phenotype Ontology, HP_0004727))
MNX1 (sacral segmentation defect)
FGD1 (curved linear dimple below the lower lip)
NKX2-1 (congenital goiter; An enlargement of the thyroid gland with congenital onset. (Human Phenotype Ontology, HP_0008251))
NSDHL, TBX3, TBX5 (aplasia of the pectoralis major muscle; Absence of the pectoralis major muscle. (Human Phenotype Ontology, HP_0009751))
OPN1LW, OPN1MW (cone monochromacy; The condition of having both rods and cones, but only a single kind of cone. Affected individuals have good pattern vision in daylight, but cannot distinguish between colors. (Human Phenotype Ontology, HP_0011517))
RECQL4, RPL26 (forearm reduction defects)
MNX1, VANGL1 (anterior sacral meningocele)
FH (open operculum; Underdevelopment of the operculum. (Human Phenotype Ontology, HP_0100954))
TBX21 (aspirin-induced asthma; A type of asthma in which aspirin and other nonsteroidal anti-inflammatory drugs (NSAIDs) that inhibit cyclooxygen-ase 1 (COX-1) exacerbate bronchoconstriction. (Human Phenotype Ontology, HP_0012042))
ETHE1 (focal t2 hyperintense basal ganglia lesion; A lighter than expected T2 signal on magnetic resonance imaging (MRI) of the basal ganglia. This term refers to a localized hyperintensity affecting a particular region of the basal ganglia. (Human Phenotype Ontology, HP_0007183))
TREM2, TYROBP, VPS13A (abnormality of the striatum; Abnormality of the striatum (FMA:77618). (Human Phenotype Ontology, HP_0010994))
GDF5 (enlarged epiphysis of the middle phalanx of the 3rd finger; Abnormally large size of the epiphysis located at the proximal end of the middle phalanx of the 3rd finger with respect to age-dependent norms. (Human Phenotype Ontology, HP_0009324))
EFTUD2, POLR1C (craniofacial dysostosis; A craniosynostosis that involves premature fusion of certain skull bones. This early fusion prevents the skull from growing normally and affects the shape of the head and face. The disease is associated with mutations in the FGFR2 gene. (Human Disease Ontology, DOID_2339))
DNM2 (sleepy facial expression)
GALNS, GLB1 (grayish enamel; A grey discoloration of the dental enamel. (Human Phenotype Ontology, HP_0000683))
ETFA, ETFB, ETFDH (abnormality of leucine metabolism; Abnormality of a leucine metabolic process. (Human Phenotype Ontology, HP_0004357))
TAFAZZIN (skeletal myopathy)
GDF5 (triangular epiphysis of the middle phalanx of the 3rd finger; A triangular appearance of the epiphysis of the middle phalanx of the 3rd finger of the hand. This epiphysis is located at the proximal end of the phalanx and is normally nearly flat. (Human Phenotype Ontology, HP_0009331))
COL3A1 (premature delivery because of cervical insufficiency or membrane fragility)
MMP2 (ankylosis of feet small joints)
ACTA2, LMNA (premature coronary artery disease)
MAN2B1, MCOLN1 (progressive retinal degeneration)
